MTBP (Homo sapiens): relations recorded in curated interaction databases

MTBP interacts with CCNA2 (IntAct/BioGRID) [PMID 26186194, 28514442]; CCNC (BioGRID) [PMID 30695077]; CDK19 (IntAct/BioGRID) [PMID 30695077, 32707033]; CDK8 (IntAct/BioGRID) [PMID 26496610, 29568061, 30695077]; CLK1 (BioGRID) [PMID 26167880]; DHFR (HPRD) [PMID 18451149]; EGFR (BioGRID) [PMID 28065597]; EGLN3 (BioGRID) [PMID 26972000]; FKBP5 (BioGRID) [PMID 35271311]; H2BC21 (BioGRID) [PMID 35271311]; MDM2 (BioGRID/HPRD) [PMID 10906133, 15632057, 18451149]; MDM4 (HPRD) [PMID 18451149]; MIF (BioGRID) [PMID 35271311]; PSMD10 (HPRD) [PMID 18451149]; RB1 (HPRD) [PMID 18451149]; S100A2 (BioGRID) [PMID 33961781]; TICRR (BioGRID) [PMID 23704573, 30695077]; TOPBP1 (BioGRID) [PMID 23704573, 30695077]; YWHAB (BioGRID) [PMID 35271311]; YWHAE (BioGRID) [PMID 35271311]; YWHAG (BioGRID) [PMID 35271311]; YWHAH (BioGRID) [PMID 35271311]; YWHAZ (BioGRID) [PMID 35271311]; ZEB2 (IntAct) [PMID 26028330].